Disease: dacryocystitis
Species: Danio rerio
Database: Alliance of Genome Resources disease annotations
Description: An acute inflammation of lacrimal passage that is characterized by inflammation of the lacrimal sac, has symptom conjunctivitis and has symptom purulent discharge.
Identifier: DOID:9938
Synonyms: dacryocystitides
Parent terms: is a lacrimal apparatus disease; is a acute inflammation of lacrimal passage
Evidence codes: IEA electronic annotation

Associated genes (1):
- il1fma (interleukin-1 family member A): implicated via orthology, IEA based on IL1RN (Hsa)
